# CHAGO-K-1

Organism: Homo sapiens
Source: Harmonizome dataset COSMIC Cell Line Gene CNV Profiles
Set type: cell line
Association: gene-cell line associations by copy number variation of gene across cell lines
Measurement: copy number variation by microarray

High copy number (172):
CPEB1, CACNB3, RND1, PRKAG1, DDN, ADCY6, WNT10B, ARF3, WNT1, SPMIP11, MIR4701, DDX23, FKBP11, DRC2, TMEM51, KAZN, LALBA, ZNF641, TMEM51-AS1, H1-7, SNORA2C, OR10AD1, ANP32D, SNORA2A, CCNT1,
KANSL2, OR8S1, LYLDT1, ASB8, ENDOU, SNORA2B, PFKM, RAPGEF3, SENP1, HDAC7, VDR, COL2A1, MIR4698, PCED1B-AS1, SLC48A1, TMEM106C, RPAP3, HRH3, SS18L1, LSM14B, MTG2, PSMA7, MIR4758, CABLES2, MIR4532,
MIR5095, RBBP8NL, ZBP1, CTCFL, RPS21, LAMA5, PCK1, OSBPL2, ADRM1, GATA5, CIMIP1, PPP1R3D, MIR646HG, PMEPA1, CDH26, SYCP2, RAB22A, FAM217B, MIR1257, MIR4533, EDN3, PHACTR3, STX16, LOC100506384, GNAS,
TUBB1, NPEPL1, ZNF831, PPP4R1L, PRELID3B, ATP5F1E, TAF4, CTSZ, VAPB, APCDD1L-DT, NELFCD, SLMO2-ATP5E, APCDD1L, MIR296, LELP1, MIR298, PRR9, LORICRIN, SPRR2C, SPRR2G, GNAS-AS1, PGLYRP4, SPRR2A, PGLYRP3, CDH4,
CHTOP, NPR1, SNAPIN, S100A7P3, S100A2, S100A3, S100A1, S100A14, S100A7A, S100A12, S100A9, S100A8, S100A13, S100A5, ILF2, S100A6, S100A7, S100A4, S100A16, SKIL, LOC100128164, SEC62, GPR160, PRKCI, SAMD7,
PHC3, LRRC34, LRRC31, LRRIQ4, TERC, ACTRT3, MYNN, LOC153684, LOC648987, LOC100132356, CCL28, HMGCS1, ZBTB35, ANXA2R, LOC100506639, GHR, PAIP1, C5orf34, SELENOP, CCDC152, TMEM267, FGF10, HCN1, NNT, TNFRSF10D,
LOC254896, TNFRSF10C, LOC286059, FHAD1, ANK1, NKX6-3, KAT6A, AMIGO2, PCED1B, ANO6, SLC38A2, LINC00938, ARID2, SCAF11, SLC38A1, SLC38A4, ZMAT4, HOOK3, HGSNAT, FNTA, POTEA, MECOM

Low copy number (28):
LOC642236, LOC100132352, MAGEA10, MAGEA5P, LOC100533997, FAM66E, USP17L8, MTMR8, ASB12, USP17L3, SPIN4, DEFB109B, ZNF705G, DEFB4A, SPAG11A, FAM90A7, DEFB107B, FAM90A10, DEFB107A, DEFB105A, ZNF705B, DEFB104B, SPAG11B, DEFB4B, DEFB106A,
DEFB103A, FFAR3, ALG1L2
